Organism: Rattus norvegicus
Source: Gene Ontology annotations
Aspect: biological process
Evidence codes: IBA biological aspect of ancestor; IEA electronic annotation; IMP mutant phenotype; ISO sequence orthology

Genes annotated directly (6):
- Psen1 (presenilin 1): acts upstream of or within, ISO
- Angpt1 (angiopoietin 1): involved in, ISO
- Vkorc1 (vitamin K epoxide reductase complex, subunit 1): acts upstream of or within, ISO
- Psen2 (presenilin 2): acts upstream of or within, ISO
- Serpine1 (serpin family E member 1): involved in, IMP PMID:18239154; IBA
- Angpt2 (angiopoietin 2): involved in, IEA; ISO

Further genes annotated to more specific terms (25):
Serpinf2, Prdx2, Ano6, Nfe2l2, F12, Hrgl1, Plg, S100a9, F2r, F3, Hpse, Cd36, LOC134486712, Cpb2, F2, F7, Tbxa2r, Vwf, Emilin2, St3gal4, Apoh, Cd36l1, Thbs1, Hrg, Enpp4

GO term: positive regulation of coagulation
Any process that activates or increases the frequency, rate or extent of coagulation.
Identifier: GO:0050820
Synonyms: positive regulation of clotting; up regulation of coagulation; up-regulation of coagulation; upregulation of coagulation
Parent terms: is a regulation of coagulation; is a positive regulation of multicellular organismal process
Regulates: positively regulates coagulation
Child terms with annotated genes: positive regulation of blood coagulation (26)
